Set: Edpidermolysis Bullosa
Species: Homo sapiens
Database: Harmonizome dataset DisGeNET Gene-Disease Associations
Link: https://www.disgenet.org/browser/0/1/0/C1275114
Set type: disease
Association: gene-disease associations curated from genetic association studies
Measurement: genetic association by data aggregation from genome-wide association and other genetic association studies

Genes (114):
IFNG, SDC2, KRT17, PIK3CD, LAMC2, ITGA3, NHS, ITGAM, DES, ATG7, JUP, C5AR1, S100A8, ATP6AP2, IL1A, MMP13, ABCC8, KHDRBS1, LAMC1, PIK3CA, MS4A1, DSP, IVL, SELL, ACTB,
RPS27A, NAT9, MMP1, VIM, SQSTM1, KRT20, PLEC, COL2A1, S100A9, SERPINH1, ITGA6, KLHL24, GRIP1, ABCC11, TNF, COL1A1, B3GAT1, LAMA3, GALK1, KRT10, DST, CARD9, EXPH5, CXCL8, COL17A1,
BHLHE23, MAPK8, SLCO1B3, MATN1, CEACAM5, TGFB1, KRT9, LDLR, DCTN4, BEST1, LAD1, KRT18, IL1B, SYK, FLII, IL1RN, DSC3, ERBIN, DSC2, MMP9, DMD, BMP1, HSPA4, TMSB4X, NUP62,
ITGB4, COL7A1, MMP14, GPT, FERMT1, HMGB1, LAMB3, CD160, HSP90AA1, CXCL12, IGFBP3, EGFR, TGM5, KRT1, FN1, TIMP3, KRT5, TGM3, IL6, TBX1, TIMP1, CCL21, IL2, PIK3CB, NECTIN1,
GTF2H1, NR1I2, STS, KRT14, HLA-DRB1, FLG, ATG5, HSPG2, CD151, PIK3CG, GFAP, TP53, PLOD3, CPSF4
